# mmu-miR-337-5p

Organism: Mus musculus
Source: RegNetwork

Targets (74):
- Nipsnap2 (nipsnap homolog 2)
- Mcu (mitochondrial calcium uniporter)
- Nr1i3 (nuclear receptor subfamily 1, group I, member 3)
- B3gnt1
- Man2a1 (mannosidase 2, alpha 1)
- Zfp410 (zinc finger protein 410)
- Rbm14 (RNA binding motif protein 14)
- Ppfibp1 (PTPRF interacting protein, binding protein 1 (liprin beta 1))
- Tsr2 (TSR2 20S rRNA accumulation)
- Bpifb6 (BPI fold containing family B, member 6)
- Snrpa (small nuclear ribonucleoprotein polypeptide A)
- Erc2 (ELKS/RAB6-interacting/CAST family member 2)
- Kcnmb1 (potassium large conductance calcium-activated channel, subfamily M, beta member 1)
- Cdc27 (cell division cycle 27)
- Slc12a7 (solute carrier family 12, member 7)
- Pitpnb (phosphatidylinositol transfer protein, beta)
- Edem3 (ER degradation enhancer, mannosidase alpha-like 3)
- Serp1 (stress-associated endoplasmic reticulum protein 1)
- Sostdc1 (sclerostin domain containing 1)
- Yap1 (yes-associated protein 1)
- Hnf4g (hepatocyte nuclear factor 4, gamma)
- Opa1 (OPA1, mitochondrial dynamin like GTPase)
- Enox2 (ecto-NOX disulfide-thiol exchanger 2)
- Ndel1 (nudE neurodevelopment protein 1 like 1)
- Fnta (farnesyltransferase, CAAX box, alpha)
- Ctbp1 (C-terminal binding protein 1)
- Sybu (syntabulin (syntaxin-interacting))
- Rab11fip2 (RAB11 family interacting protein 2 (class I))
- Arg1 (arginase, liver)
- Ube2d1 (ubiquitin-conjugating enzyme E2D 1)
- Oxr1 (oxidation resistance 1)
- Slc17a7 (solute carrier family 17 (sodium-dependent inorganic phosphate cotransporter), member 7)
- Herc3 (hect domain and RLD 3)
- Tcfl5 (transcription factor-like 5 (basic helix-loop-helix))
- Nbea (neurobeachin)
- Sox11 (SRY (sex determining region Y)-box 11)
- Slc20a2 (solute carrier family 20, member 2)
- Cd164 (CD164 antigen)
- Fam168a (family with sequence similarity 168, member A)
- Ankrd17 (ankyrin repeat domain 17)
- Pgm2l1 (phosphoglucomutase 2-like 1)
- Zfand3 (zinc finger, AN1-type domain 3)
- Fam107b (family with sequence similarity 107, member B)
- Htr2c (5-hydroxytryptamine (serotonin) receptor 2C)
- Srp9 (signal recognition particle 9)
- Zdhhc14 (zinc finger, DHHC domain containing 14)
- Ago4 (argonaute RISC catalytic subunit 4)
- Cox14 (cytochrome c oxidase assembly protein 14)
- Adgrl3 (adhesion G protein-coupled receptor L3)
- Mfap3l (microfibrillar-associated protein 3-like)
- Card11 (caspase recruitment domain family, member 11)
- Desi1 (desumoylating isopeptidase 1)
- Ptprf (protein tyrosine phosphatase receptor type F)
- 4930519G04Rik (RIKEN cDNA 4930519G04 gene)
- BC017612
- Nol9 (nucleolar protein 9)
- Gdap1 (ganglioside-induced differentiation-associated-protein 1)
- Cab39 (calcium binding protein 39)
- Nrxn2 (neurexin II)
- Agap1 (ArfGAP with GTPase domain, ankyrin repeat and PH domain 1)
- Ly6g6d (lymphocyte antigen 6 family member G6D)
- Celf1 (CUGBP, Elav-like family member 1)
- Ephb1 (Eph receptor B1)
- Ror2 (receptor tyrosine kinase-like orphan receptor 2)
- Plagl2 (pleiomorphic adenoma gene-like 2)
- Naa25 (N(alpha)-acetyltransferase 25, NatB auxiliary subunit)
- Isl1 (ISL1 transcription factor, LIM/homeodomain)
- Rufy3 (RUN and FYVE domain containing 3)
- Grin2b (glutamate receptor, ionotropic, NMDA2B (epsilon 2))
- Sipa1l2 (signal-induced proliferation-associated 1 like 2)
- Rorb (RAR-related orphan receptor beta)
- Vps4a (vacuolar protein sorting 4A)
- Sox21 (SRY (sex determining region Y)-box 21)
- Usp47 (ubiquitin specific peptidase 47)
